# autosomal recessive nonsyndromic deafness 77

Organism: Caenorhabditis elegans
Source: Alliance of Genome Resources disease annotations
Evidence codes: IEA electronic annotation

An autosomal recessive nonsyndromic deafness that is characterized by postlingual onset with moderate to profound, progressive hearing loss and has material basis in mutation in the LOXHD1 gene on chromosome 18q21.

Associated genes (1):
- F27C1.11 (Doublecortin domain-containing protein): implicated via orthology, IEA based on LOXHD1 (Hsa)

Identifier: DOID:0110525
Synonyms: autosomal recessive deafness 77; autosomal recessive deafness type 77; AUTOSOMAL RECESSIVE NONSYNDROMIC HEARING LOSS 77; DFNB77
Parent terms: is a autosomal recessive nonsyndromic deafness
